Organism: Homo sapiens
Source: Human Phenotype Ontology gene annotations

Genes with this phenotype in their diseases (2):
- COL2A1 (collagen type II alpha 1 chain): spondyloperipheral dysplasia (OMIM:271700)
- GDF5 (growth differentiation factor 5): acromesomelic dysplasia, Hunter-Thompson type (OMIM:201250)

Phenotype: Shortening of all proximal phalanges of the fingers
Congenital hypoplasia of proximal phalanx of finger or all fingers.
Identifier: HP:0006144
Synonyms: Shortening of all innermost bones of the fingers
Parent terms: is a Short proximal phalanx of finger
